Organism: Homo sapiens
Source: SMPDB, Enrichment Map gene sets

Genes (22):
- ALDOA (aldolase, fructose-bisphosphate A)
- PC (pyruvate carboxylase)
- G6PC1 (glucose-6-phosphatase catalytic subunit 1)
- TPI1 (triosephosphate isomerase 1)
- PANK1 (pantothenate kinase 1)
- PGAM1 (phosphoglycerate mutase 1)
- LDHA (lactate dehydrogenase A)
- GAPDH (glyceraldehyde-3-phosphate dehydrogenase)
- PGAM2 (phosphoglycerate mutase 2)
- BPGM (bisphosphoglycerate mutase)
- SLC37A4 (solute carrier family 37 member 4)
- SLC2A2 (solute carrier family 2 member 2)
- FBP1 (fructose-bisphosphatase 1)
- GPI (glucose-6-phosphate isomerase)
- GALM (galactose mutarotase)
- MPC1 (mitochondrial pyruvate carrier 1)
- MDH2 (malate dehydrogenase 2)
- PGM1 (phosphoglucomutase 1)
- HK2 (hexokinase 2)
- ENO1 (enolase 1)
- SLC25A11 (solute carrier family 25 member 11)
- PCK1 (phosphoenolpyruvate carboxykinase 1)

Pathway: Glycogenosis, Type IB
Identifier: SMP0000573
